PMC6882982 F5
Homo sapiens, Enrichr library PFOCR Pathways 2023

Study: PMC6882982
Set type: genes read from a pathway figure of a published paper
Resource: https://pfocr.wikipathways.org/

Genes (13):
BAD, BCR, CD19, MDM2, MTOR, NEB, PI3, PTEN, RBL2, RHEB, RXRA, SYK, TSC2
